Gene list: PMC6533336-41467 2019 9972 MOESM4 ESM.xlsx-Supplementary Data 1-Supplementary Data 1 PLZF IP - Mass Spectrometry Identified Proteins ZBTB16
Species: Homo sapiens
Database: Enrichr library Rummagene transcription factors
Study: PMC6533336
Set type: gene sets mined from supplementary tables of open-access papers
Resource: https://rummagene.com/

Genes (158):
CSE1L, MOV10, H2AC19, H2AC21, ATP5F1A, GLIPR2, RPLP1, ELAVL1, RPL12, CAPRIN1, HNRNPH2, FXR2, PABPC4, HNRNPCL4, TUFM, HNRNPA3, HSPA8, RPS3, DES, SRSF3, MAGEB4, HNRNPC, DMRT1, SQOR, ALB,
HSP90AB3P, GPR137C, DDX5, RPS5, IGF2BP3, RPS19, H2AC18, DNAJA3, H2AC8, NONO, FN1, HNRNPAB, COQ6, RPS16, CALD1, TUBA1A, WDR13, PARP1, LRRK2, ZBTB16, SALL4, RPL19, RBMXL2, PPP1R18, ANXA1,
RPL13, ACTBL2, TUBB, ELAVL2, RBM14-RBM4, H2AC4, CAVIN1, STAU1, HNRNPA0, SSBP1, SERPINH1, ARPC3, IGF2BP1, HSP90AB1, RPL23, RPS15A, HSP90AA1, MDH2, TSLIG3A, MYL6, COL3A1, TUBB2A, MAGEB2, MYO1B, MYO18A,
MYO1C, MAGED1, PLEC, IGF2BP2, SFPQ, TUBA4A, SHANK1, NEFM, ACTB, COL1A1, RPS2, NUCLEOLIN, HSPA9, MYH10, ACTA2, HNRNPA2B1, FARSA, PABPC5, RPS29, FBLN2, HNRNPH1, COXFA4, TRAP1, SSB, MAGEB1,
HSP90AA4P, LMNA, MYH9, TPM4, HNRNPCL1, RACK1, ACLY, KRT10, RBM14, CAPZA2, CBX3, BANF1, RTCB, FXR1, RPS18, H2AX, RUVBL2, CAPZA1, TUBB1, RPL22, CCT3, HNRNPUL1, TUBB3, RPLP2, RPS13,
TPM3, G3BP2, TCP1, HSPA5, ALDOA, H2BC11, MIF, TPM2, TRIM21, EPG5, DNAJA2, P4HA1, HNRNPCL2, CAD, PRPH, TPM1, SNRPD3, EEF1G, MYH11, MMP2, UBAP2L, RPS6, TUBB4B, FMR1, RPS14,
ACTG1, DDX1, GAPDH, PSME4, RPL6, N4BP2, SPTBN1, TUBB6
